Organism: Mus musculus (genes given as human orthologs)
Source: Harmonizome dataset MPO Gene-Phenotype Associations
Set type: phenotype
Association: gene-phenotype associations from phenotyping studies of knockout mice
Measurement: association by various assays depending on phenotype

Genes (7):
BLNK, BTK, CARD11, ETS1, IKZF1, MALT1, PIK3AP1

Set: absent b-1a cells
absence of the B-1 B cell subset bearing the CD5 surface marker (Mammalian Phenotype Ontology, MP_0008203)
Link: http://www.informatics.jax.org/searches/Phat.cgi?id=MP:0008203
